Fuchs' endothelial dystrophy
Xenopus laevis, Alliance of Genome Resources disease annotations

A corneal dystrophy characterized by accumulation of focal outgrowths (guttae) and thickening of Descemet's membrane, leading to corneal edema and loss of vision.

Identifier: DOID:11555
Synonyms: FCED; Fuch's endothelial dystrophy; Fuch endothelial dystrophy; Fuchs atrophy; Fuchs corneal dystrophy; Fuchs dystrophy
Parent terms: is a corneal endothelial dystrophy
Evidence codes: IEA electronic annotation

Associated genes (17):
- slc4a11.S (solute carrier family 4 member 11 S homeolog): implicated via orthology, IEA based on SLC4A11 (Hsa)
- loxhd1.S (lipoxygenase homology PLAT domains 1 S homeolog): implicated via orthology, IEA based on LOXHD1 (Hsa)
- cdkn1a.S (cyclin-dependent kinase inhibitor 1A S homeolog): marker via orthology, IEA based on CDKN1A (Hsa)
- clu.L (clusterin L homeolog): marker via orthology, IEA based on CLU (Hsa)
- agbl1.L (AGBL carboxypeptidase 1 L homeolog): implicated via orthology, IEA based on AGBL1 (Hsa)
- slc4a11.L (solute carrier family 4 member 11 L homeolog): implicated via orthology, IEA based on SLC4A11 (Hsa)
- c3.L (complement C3 L homeolog): marker via orthology, IEA based on C3 (Hsa)
- cdkn1a.L (cyclin-dependent kinase inhibitor 1A L homeolog): marker via orthology, IEA based on CDKN1A (Hsa)
- col8a2.L (collagen, type VIII, alpha 2 L homeolog): implicated via orthology, IEA based on COL8A2 (Hsa)
- col8a2.S (collagen, type VIII, alpha 2 S homeolog): implicated via orthology, IEA based on COL8A2 (Hsa)
- agbl1.S (AGBL carboxypeptidase 1 S homeolog): implicated via orthology, IEA based on AGBL1 (Hsa)
- c3.S (complement C3 S homeolog): marker via orthology, IEA based on C3 (Hsa)
- tcf4.S (transcription factor 4 S homeolog): implicated via orthology, IEA based on TCF4 (Hsa)
- zeb1.S (zinc finger E-box binding homeobox 1 S homeolog): implicated via orthology, IEA based on ZEB1 (Hsa)
- zeb1.L (zinc finger E-box binding homeobox 1 L homeolog): implicated via orthology, IEA based on ZEB1 (Hsa)
- tcf4.L (transcription factor 4 L homeolog): implicated via orthology, IEA based on TCF4 (Hsa)
- loxhd1.L (llipoxygenase homology PLAT domains 1 L homeolog): implicated via orthology, IEA based on LOXHD1 (Hsa)
